GO term: glycolipid transfer activity
Species: Macaca mulatta
Database: Gene Ontology annotations
Description: Removes a glycolipid from a membrane or a monolayer lipid particle, transports it through the aqueous phase while protected in a hydrophobic pocket, and brings it to an acceptor membrane or lipid particle. A glycolipid is a compound usually containing 1-4 linked monosaccharide residues joined by a glycosyl linkage to a lipid.
Identifier: GO:0017089
Synonyms: glycolipid carrier activity
Parent terms: is a lipid transfer activity
Child terms with annotated genes: cerebroside transfer activity (2)
Aspect: molecular function
Evidence codes: IEA electronic annotation

Genes annotated directly (2):
- GLTP (glycolipid transfer protein): enables, IEA
- PLEKHA8 (pleckstrin homology domain containing A8): enables, IEA

Further genes annotated to more specific terms (1):
- PLTP (phospholipid transfer protein)
